GO term: late endosome to vacuole transport
Species: Bos taurus
Database: Gene Ontology annotations
Description: The directed movement of substances from late endosomes to the vacuole. In yeast, after transport to the prevacuolar compartment, endocytic content is delivered to the late endosome and on to the vacuole. This pathway is analogous to endosome to lysosome transport.
Identifier: GO:0045324
Parent terms: is a vacuolar transport; is a vesicle-mediated transport
Child terms with annotated genes: late endosome to vacuole transport via multivesicular body sorting pathway (7)
Aspect: biological process
Evidence codes: IBA biological aspect of ancestor; IEA electronic annotation

Genes annotated directly (1):
- PIK3R4 (phosphoinositide-3-kinase regulatory subunit 4): involved in, IEA

Genes annotated directly: involved in, IBA (5):
BECN1 BECN2 CHMP1B CHMP2B CHMP3

Further genes annotated to more specific terms (7):
CHMP4A, CHMP5, PTPN23, VPS25, VPS28, VPS36, VTA1
